# RNF7

Organism: Homo sapiens
Source: miEAA, NPInter mature

microRNAs (23):
hsa-miR-147b-3p, hsa-miR-4500, hsa-miR-4458, hsa-miR-140-3p, hsa-miR-329-3p, hsa-miR-708-3p, hsa-miR-340-3p, hsa-miR-98-5p, hsa-miR-548m, hsa-miR-130b-3p, hsa-miR-4300, hsa-miR-4263, hsa-miR-3139, hsa-miR-18a-3p, hsa-miR-555, hsa-miR-142-3p, hsa-miR-522-3p, hsa-miR-28-3p, hsa-miR-920, hsa-miR-4257, hsa-miR-18b-3p, hsa-miR-362-3p, hsa-miR-224-3p
